Organism: Homo sapiens
Source: DGIdb

Targets (4):
- RAB9A (RAB9A, member RAS oncogene family): DTC
- NPC1 (NPC intracellular cholesterol transporter 1): DTC
- NFE2L2 (NFE2 like bZIP transcription factor 2): DTC
- ATAD5 (ATPase family AAA domain containing 5): DTC

Compound: GNF-PF-710
